basic amino acid transmembrane export from vacuole
Caenorhabditis elegans, Gene Ontology annotations

The directed movement of basic amino acids out of the vacuole, across the vacuolar membrane.

Identifier: GO:0034488
Parent terms: is a amino acid transmembrane export from vacuole; is a vacuolar amino acid transmembrane transport; is a basic amino acid transmembrane transport
Aspect: biological process
Evidence codes: IBA biological aspect of ancestor

Genes annotated directly (1):
- laat-1 (Lysosomal amino acid transporter 1): involved in, IBA
